fatty acid elongation, monounsaturated fatty acid
Caenorhabditis elegans, Gene Ontology annotations

Elongation of a fatty acid chain into which one C-C double bond has been introduced.

Identifier: GO:0034625
Parent terms: is a fatty acid elongation, unsaturated fatty acid
Aspect: biological process
Evidence codes: IBA biological aspect of ancestor

Genes annotated directly: involved in, IBA (9):
elo-1, elo-2, elo-3, elo-4, elo-5, elo-6, elo-7, elo-8, elo-9
